Gene list: PLP1
Species: Homo sapiens
Database: Enrichr library BioPlex 2017
Set type: proteins that physically interact with the named protein or belong to its complex
Resource: http://bioplex.hms.harvard.edu/

Genes (13):
- FAM241A (family with sequence similarity 241 member A)
- FGFR1OP2 (FGFR1 oncogene partner 2)
- GATD1 (glutamine amidotransferase class 1 domain containing 1)
- NRAS (NRAS proto-oncogene, GTPase)
- REEP5 (receptor accessory protein 5)
- REEP6 (receptor accessory protein 6)
- RNF114 (ring finger protein 114)
- RTN2 (reticulon 2)
- SIKE1 (suppressor of IKBKE 1)
- SLMAP (sarcolemma associated protein)
- STRIP1 (striatin interacting protein 1)
- STRN (striatin)
- STRN4 (striatin 4)
